Organism: Mus musculus
Source: Enrichr library GeneSigDB
Set type: gene signatures transcribed from tables of published papers
Resource: https://pubmed.ncbi.nlm.nih.gov/22110038/

Genes (751):
Hacd4, Nr2c2, Ddost, Iffo2, Mfn2, Ptk7, Nid1, Abhd14b, AU042651, Agpat3, Tmem144, Ulk1, Mcee, Abca1, Ccdc82, Poglut3, Gpa33, Npnt, Dcaf6, Rbpms, Nr2c1, Chpt1, Scara5, Tomm7, Atf3,
Ier5, Fam43a, Sqor, Neu1, 4930523C07Rik, Cat, Cnr1, Csad, Gm5617, Tor1aip2, Zfp711, Spg21, Csrp2, 1700001O22Rik, Inhbb, Aqp5, RP23-142G18.1, CT030728.1, Atp9a, Trmt2b, Il11ra1, Gspt2, U2, Tram2, Nupr1,
1700088E04Rik, Tspan9, Tmem127, Acbd3, Foxp1, Siae, Mmd, Scx, Per2, Ift43, Slc15a2, Osbpl2, H2bc4, Eif3a, Ift81, Tmem205, Pxylp1, Ttc28, Mpnd, Speg, Tgfbr3, Snrpn, Myh9, Kifap3, Mnt,
Sdhb, Mef2c, Sh3d19, Pex19, Clstn1, Slc66a2, Ptprg, Pofut1, Itm2b, Aldh3a1, Casp12, Fbxo28, Arl8a, Uckl1, AK3L1, Bri3bp, Gpr146, Nbea, Nit1, Irf2bpl, Synpo, Mccc2, Trappc6a, Acot13, RP24-176F12.4,
Kdelr1, Baiap2l1, Nt5e, Lcmt2, Cnnm2, Rhoc, Msi2, Cep164, Manba, Tmem201, Nudt14, Rufy3, Rbm25, Serpine2, Kif3a, Mr1, Man2b2, Btd, F11r, Scaper, Ift122, Ivd, Capn5, Calcoco1, Trp53inp1,
Ctnnbip1, Tmtc4, Adcy10, Itgb2, Ddr1, Casp9, Prxl2c, Myo1e, Bhlhe40, Tctn2, Ints14, Gabarapl1, Samd5, Tmem141, Glrb, Ctsh, Efemp2, Hexb, Slpi, Dync2i2, Ube4b, Optn, Bex3, Arfip2, Aamdc,
Dag1, Idh3b, C1qtnf1, Nenf, Igsf3, Slc17a5, Lcp1, Fzd1, C1rb, Cgn, Lsp1, Gsap, Tnfrsf1b, Cpne3, Cyp2c55, Gnaq, Pigyl, Washc1, Brd3, Rida, Lix1l, Lhx2, Arf3, Fam114a1, Immp2l,
Igf2bp2, Rtn3, Pogk, 1700025G04Rik, Clcn6, Mccc1, Grina, Eid2, Plod1, Dcp1b, Nhlrc3, Tef, Fahd2a, Aebp1, Idh3g, Dynll2, Tsc22d3, Rab2b, Tardbp, Cry2, Sirt5, Rcor3, Ufc1, Tiprl, Glns-ps1,
Foxn3, Akt3, Orm1, Babam2, Rabgap1l, Ift172, Pgrmc2, Naglu, AC117215.2, Stap2, Chst12, Pnrc1, Id3, Fbxl20, Arhgef6, Acss2, C230096C10RIK, Kmt2e, Soat1, Dock6, Chchd6, Tle6, Rnf157, Fam149a, Coq8a,
Id1, Gas5, Brd4, Tbc1d16, Rcc2, Psmb9, Ap4m1, Fblim1, Rabif, Cxcr4, Atl1, Bach2, Il6ra, Hint2, Sirt3, Ly6c2, Ndufs2, Celsr1, Fcgr4, Mpc2, Exosc10, Rab3d, Atp13a2, Ptprk, Ddit3,
Cask, Skil, Hacl2, 4930486L24Rik, Cetn4, Bst1, Appl2, Hddc3, Cnppd1, Aldh6a1, Slc22a23, Padi2, Smarcc2, Ccni, Vsig10, Ivns1abp, B9d1, Tapbp, Tanc2, Pmp22, Pgap2, Actn1, Padi3, Akr1b10, Med16,
Ifi47, Lamp2, Rabl6, Acadm, Tgfb3, Jak1, Slc35e3, Spry1, Dync2li1, Ccser1, Cfap68, Zbtb18, 2310009B15Rik, Mustn1, Gstm1, Magi1, Hsd17b11, Fam234a, Stx6, Lipa, Fzd7, Kctd1, Hebp2, Zc3hav1l, Vldlr,
Serpinh1, Fads1, Fhl1, RP23-210M6.5, Maskbp3, Nme4, Kif21b, U7, Rasa2, Pcmtd1, Renbp, Adss1, Chst1, Ift57, Pla1a, Glmp, Cavin2, Phf20, Il18, Raly, Serinc5, Vdr, Exoc7, Dock11, Rilpl1,
Mims2, Svbp, Agtrap, Dennd1a, Pfdn2, Bmp7, Cpsf4l, Flot1, Fbxo36, Pdzrn3, Ube2h, Ldb1, Cxxc5, Cd99l2, Sdr39u1, Lman2l, Sox4, Myo6, Rras, Ajm1, Ptgs1, Gatd1, Btbd2, Pex11a, AC164597.1,
Retreg2, Tap2, AC117612.1, Pck2, Nuak1, Baz2b, Adhfe1, Aldh7a1, Oscp1, Diaph2, Rab6b, Dedd, Acbd6, Padi1, Paqr8, Adipor1, Arhgef25, Cebpb, Mpdz, Arsa, Pfdn5, Micos13, Rab24, Sesn3, Tmem53,
Slc6a9, Mpzl1, Stat3, Serinc3, P2rx4, Hbp1, Mul1, Crebrf, Washc2, Rbmx, Fbxo6, Stard5, Ubxn6, Gadd45a, Fcna, Skap2, Ctnnd1, Pex14, Khnyn, Myl12b, Gga2, Poldip2, Morn2, Cr1l, Slc31a2,
Usp21, Galt, Ttyh3, Pink1, Nfs1, Gbp2, Acaa1a, Zbtb10, Depp1, Wdr19, Etfrf1, BC017158, Hip1, Acadsb, Trpm4, AC122861.4, AC109142.1, Prkce, Ppp1r26, Dock3, Usp54, Trp53inp2, Cxadr, Hhat, Naip2,
Lpl, Tmsb4x, Serhl, Arvcf, Bambi, Bcl2, Glrx, Stbd1, Aldh9a1, Gstm2, Bcl7a, Ghr, Cotl1, Ece1, Vegfb, Fbxo32, Gdpd3, 4930519F16Rik, Dcxr, Agmo, Pard6g, Arl4a, Dtd1, Vsir, RP23-230I5.2,
Nipsnap2, Armc10, Fuca2, Carmil1, Slc46a1, Bcl2l11, Idnk, Cmbl, Glt8d1, Ubn1, Aipl1, Hacl1, Akr7a5, Nme7, Fam110b, Cd82, Smarca2, Ndst1, Arhgap12, Stard10, Rabl2, H3c4, Gm2a, Pdcd4, Stau2,
Sap130, Plbd2, Pir, Stk11ip, Marcks, Gpatch2, Tatdn3, Ang3, Crebl2, Mapk12, Rassf3, Mpv17, AC123935.1, Ctla2b, Pon3, Evl, Mamdc2, Gstm4, Ikbip, Igsf8, Dysf, Pramel12, Lmbr1, Akr1c12, Prdx5,
Slc9a9, Mvp, Pakap, AV249152, Hsdl2, Ubiad1, Ifi205, Tmed4, Slc1a4, Septin4, Rab13, Ago4, Fry, Rnf44, Plcb1, Fars2, Efhc1, Ccdc28a, Rbks, Cpq, Dmd, Atxn1, Slc40a1, Pdk1, Rai1,
Tbl1x, Acot2, Ebpl, Ak1, Map1lc3a, Pcyox1, Reck, Fgfrl1, Cirbp, Mns1, Mta3, Bphl, Cx3cl1, Dalrd3, Mxra8, Nr1d2, Pkig, Wdr26, Sardh, Vamp4, Ugp2, Sulf2, Dcaf8, Kcnh1, Sdhc,
Gas1, Snapin, H6pd, Txndc16, Fmnl2, Cerk, Klhl24, Ptprj, Pnpla7, Coq8b, Rnaset2a, Idua, Decr2, Aldoc, Ank3, Capzb, AI848100, Ephx1, Rbm20, Mtarc2, Emc9, Cald1, Zfp704, Tmem35b, Tmem106c,
Polr3gl, Ypel3, Litaf, Sptbn1, Rnf128, Greb1l, Prdx6, Magea9, Dab2ip, Nme3, Inpp5k, Cfap126, Il3ra, H2az2, Man1b1, Itgb5, Ndufv3, L3hypdh, Ropn1l, Rest, Dpcd, Ccpg1, Rab22a, Spa17, Cyp1b1,
Casp6, Abhd14a, Pik3ip1, Kiz, Gramd1a, Igfbp7, Tmem176b, Wee1, Uba7, Slc43a2, Lhfpl2, Necap2, Add3, Snap47, Dennd2b, Bkgd, Sdf2, Alkbh7, Gatd3a, Ypel5, Tiparp, B4galt6, Tspan17, Mindy4, Sgcb,
Aldh2, Mettl26, Ctla2a, RP23-346N8.2, Ndufa6, Sec14l2, Aif1l, Orm3, Ppp2r5c, Tgm2, Ggh, Ralgds, RP23-254N4.6, Hspa2, Slc6a6, Iqsec2, Atp10d, Tpd52l1, Eef2k, Adamts9, Phykpl, Tns1, Erap1, Kank4, Slc26a2,
Large1, Micos10, St6galnac3, Pde4b, Ctnnb1, Snn, Dlx1, Nrep, Ift74, Dyrk2, Arid2, Rab17, AI452195, Tmem86a, Rgmb, RP23-189N15.6, Tgif1, Prex1, Tmem44, Bin3, Pex7, St3gal5, Tle3, Slco2a1, Ogfrl1,
Hscb, Usp43, Sord, Bcl9, Smyd3, Nicn1, AC132350.1, Abhd4, Maf1, Xpr1, Efhd2, Mtcl1, Mmp14, Tmem140, Angel2, Slc29a1, Rrp1b, Pcbd2, Mettl27, Aldoa, Lpgat1, Gpnmb, Insl6, Acp2, Ift56,
Swap70, Csnk1g2, Zkscan1, Pou3f1, AW112010, Ttll5, Cadm1, Azin2, Ctso, Srp9, Limd1, Efna5, Mylip, Hexim1, Creg1, Rnf149, Il13ra1, Dffa, AC175035.1, Cdon, Grap, Cryl1, Limd2, Cda, Cds2,
Hlcs, Plaat3, Sft2d2, Cnst, Fam234b, Yipf2, Aarsd1, Tmem176a, Armc3, Tpm2, Stx8, Cbr2, Mlph, Dbp, Rdh10, Hfe, Phyhd1, Plpp3, Col4a5, Cd59a, AC125535.1, Ech1, Ift140, Scube3, Naxe,
Cnpy2

Gene set: 18081427-TableS8
Study: PMID:18081427
